Gerstmann syndrome
Homo sapiens, Enrichr library Rare Diseases AutoRIF ARCHS4 Predictions

Set type: genes associated with a disease
Resource: https://amp.pharm.mssm.edu/geneshot/

Genes (200):
ABCA2, ABCD1, ABHD12, ABR, ACAP3, ACP2, ACP5, AGAP3, AGPAT3, AMDHD2, ANAPC2, AP1B1, APH1A, ARAP1, ARF3, ARHGEF10L, ARHGEF11, ARHGEF2, ARL8A, ATP6AP1, ATP6V0C, ATRN, ATXN7L3, BAG6, BCL3,
C1QA, C1QC, CALM3, CAMKK2, CAMTA2, CAPG, CAPNS1, CAPZB, CCR1, CCR5, CD14, CD163, CD68, CD81, CEBPB, CENPB, CH507-9B2.1, CHMP4B, CLCN7, CLIP2, CLPTM1, CLSTN3, CMTR1, CREG1, CSF1R,
CTSB, CTSD, CTSZ, CYP27A1, DAGLA, DGKZ, DLG4, DNAJB2, DNAJC5, DPP7, EFHD2, EHD1, EMILIN2, FAM20C, FCGRT, FLII, FLOT1, FTL, FURIN, GAA, GAK, GAS7, GDI1, GIT1, GLUD1,
GM2A, GNAI2, GNB1, GNB2, GRAMD4, GRINA, GRN, GSK3A, HCN2, HEXB, ICAM1, IFI30, IFNGR2, IGSF8, INF2, IQSEC1, ISY1-RAB43, ITPK1, KCNAB2, KIAA0930, KLF16, LAMP1, LASP1, LGMN, LILRB4,
MAN2B1, MAPKAPK2, MGAT1, MINK1, MOGS, MTSS2, MYO9B, NACC2, NAGLU, NAPA, NCS1, NFKB2, NINJ1, NOP9, NPL, NUCB1, OGFR, PACSIN2, PDXK, PFKFB3, PI4KA, PIK3R5, PILRA, PIP5K1C, PLD3,
PLEKHM2, PLEKHO2, PNPLA6, POR, PPARD, PPP1R12C, PPP1R9B, PPP3R1, PPP6R1, PPP6R2, PSAP, PTPA, RAB35, RAB5C, RAB7B, RALGDS, RAPGEF1, RASSF4, RELB, RNASE1, RNH1, RXRA, SBF1, SBNO2, SCAF1,
SDF4, SEMA6B, SEPTIN9, SIGLEC1, SIGLEC9, SIRPA, SLC15A3, SLC16A3, SLC66A2, SLCO2B1, SMG5, SPHK1, SPTAN1, SQOR, SRC, STAB1, STK40, TAOK2, TBC1D9B, TCIRG1, TFE3, TGFB1, TGOLN2, TICAM1, TMBIM1,
TMEM127, TMEM259, TMEM63B, TNFRSF1B, TNIP1, TOLLIP, TOM1, TPCN1, TPD52L2, TPP1, TRPM2, TSC22D4, TTYH3, TYMP, UNC93B1, UPF1, USF2, VASP, VSIG4, WBP2, WDR1, WDR81, XAB2, ZDHHC5, ZNF865
